Phenotype: resistance to chemicals: increased (arsenite(3-))
Species: Saccharomyces cerevisiae S288C
Database: Saccharomyces Genome Database phenotype annotations
Parent terms: is a resistance to chemicals: increased

Genes whose perturbation gives this phenotype (47):
- UTH1 (SUN family protein UTH1): null, systematic mutation set PMID:19631266
- RPS17B (40S ribosomal protein eS17 RPS17B): null, homozygous diploid, systematic mutation set PMID:26688044
- RPS29A (40S ribosomal protein uS14 RPS29A): null, homozygous diploid, systematic mutation set PMID:26688044
- RPS22B (40S ribosomal protein uS8 RPS22B): null, homozygous diploid, systematic mutation set PMID:26688044
- ARR3 (Arr3p): overexpression, classical genetics PMID:20655873
- SSZ1 (ribosome-associated complex protein SSZ1): null, classical genetics, sodium arsenite (1.5mM), As(III) resistant PMID:37191881
- RPL29 (60S ribosomal protein eL29 RPL29): null, homozygous diploid, systematic mutation set PMID:26688044
- PHO4 (phosphate-sensing transcription factor PHO4): null, homozygous diploid, systematic mutation set PMID:26688044
- FPS1 (Fps1p): null, systematic mutation set PMID:19631266; null, homozygous diploid, systematic mutation set PMID:26688044
- SIR2 (NAD-dependent histone deacetylase SIR2): null, classical genetics PMID:19732783
- RGC1 (Rgc1p): null, classical genetics PMID:19956799
- RPS18A (40S ribosomal protein uS13 RPS18A): null, homozygous diploid, systematic mutation set PMID:26688044
- YML009C-A: null, homozygous diploid, systematic mutation set PMID:26688044
- YLR402W: null, homozygous diploid, systematic mutation set PMID:26688044
- TMA23 (Tma23p): null, homozygous diploid, systematic mutation set PMID:26688044
- CKB1 (casein kinase 2 regulatory subunit CKB1): null, homozygous diploid, systematic mutation set PMID:26688044
- ZUO1 (zuotin): null, classical genetics, sodium arsenite (1.5mM), As(III) resistant PMID:37191881
- RPL13B (60S ribosomal protein eL13 RPL13B): null, homozygous diploid, systematic mutation set PMID:26688044
- RPL37A (60S ribosomal protein eL37 RPL37A): null, homozygous diploid, systematic mutation set PMID:26688044
- YLL044W: null, homozygous diploid, systematic mutation set PMID:26688044
- CKB2 (casein kinase 2 regulatory subunit CKB2): null, homozygous diploid, systematic mutation set PMID:26688044
- URM1 (ubiquitin-related modifier URM1): null, homozygous diploid, systematic mutation set PMID:26688044
- RPL37B (60S ribosomal protein eL37 RPL37B): null, homozygous diploid, systematic mutation set PMID:26688044
- YLR111W (uncharacterized protein): null, homozygous diploid, systematic mutation set PMID:26688044
- TMA22 (Tma22p): null, homozygous diploid, systematic mutation set PMID:26688044
- RPL16B (60S ribosomal protein uL13 RPL16B): null, homozygous diploid, systematic mutation set PMID:26688044
- PHO81 (Pho81p): null, homozygous diploid, systematic mutation set PMID:26688044
- YGL088W (uncharacterized protein): null, homozygous diploid, systematic mutation set PMID:26688044
- RPS9B (40S ribosomal protein uS4 RPS9B): null, homozygous diploid, systematic mutation set PMID:26688044
- RPL6B (60S ribosomal protein eL6 RPL6B): null, homozygous diploid, systematic mutation set PMID:26688044
- RPS1B (40S ribosomal protein eS1 RPS1B): null, homozygous diploid, systematic mutation set PMID:26688044
- RPL43A (60S ribosomal protein eL43 RPL43A): null, homozygous diploid, systematic mutation set PMID:26688044
- RPS21B (40S ribosomal protein eS21 RPS21B): null, homozygous diploid, systematic mutation set PMID:26688044
- SNF3 (glucose sensor): null, homozygous diploid, systematic mutation set PMID:26688044
- UPF3 (Upf3p): null, systematic mutation set PMID:19631266
- RPS14A (40S ribosomal protein uS11 RPS14A): null, homozygous diploid, systematic mutation set PMID:26688044
- YDR417C: null, homozygous diploid, systematic mutation set PMID:26688044
- ASK10 (Ask10p): null, systematic mutation set PMID:19631266; null, classical genetics PMID:19956799; null, homozygous diploid, systematic mutation set PMID:26688044
- YLR444C: null, homozygous diploid, systematic mutation set PMID:26688044
- RPL36B (60S ribosomal protein eL36 RPL36B): null, homozygous diploid, systematic mutation set PMID:26688044
- MUB1 (MYND-type zinc finger protein MUB1): null, systematic mutation set PMID:19631266
- RPS29B (40S ribosomal protein uS14 RPS29B): null, homozygous diploid, systematic mutation set PMID:26688044
- RPS28B (40S ribosomal protein eS28 RPS28B): null, homozygous diploid, systematic mutation set PMID:26688044
- BUD31 (U2 snRNP complex subunit BUD31): null, homozygous diploid, systematic mutation set PMID:26688044
- RPS16A (40S ribosomal protein uS9 RPS16A): null, homozygous diploid, systematic mutation set PMID:26688044
- YIL014C-A (uncharacterized protein): null, homozygous diploid, systematic mutation set PMID:26688044
- YLR184W: null, homozygous diploid, systematic mutation set PMID:26688044
